Organism: Caenorhabditis elegans
Source: WormEnrichr library Phenotypes WormBase 2018
Set type: genes associated with a phenotype

Genes (33):
smo-1 vpr-1 ubc-14 mom-2 skr-8 tat-4 spl-1 F29B9.5 skr-9 tat-2 mag-1 xbp-1 K12C11.1 let-429 tat-3 dapk-1 dnj-11 ned-8 ubc-9 odc-1 skr-7 tat-5 ubc-12 sbp-1 flh-1
let-472 epi-1 pho-1 lin-18 let-327 sptf-3 lin-17 skr-10

Set: morphology variant WBPhenotype:0000520
